Curated Gene Ontology annotations of one organism
Evidence codes: ISS sequence or structural similarity

mitochondrial electron transport, NADH to ubiquinone (biological process, GO:0006120)
- MT-ND5 (NADH-ubiquinone oxidoreductase chain 5): involved in, ISS

mitochondrial respiratory chain complex I assembly (biological process, GO:0032981)
- MT-ND5: involved in, ISS

mitochondrial inner membrane (cellular component, GO:0005743)
- MT-CYB (Cytochrome b): located in, ISS
- MT-ND4L (NADH-ubiquinone oxidoreductase chain 4L): located in, ISS
- MT-ND5: located in, ISS

respiratory chain complex I (cellular component, GO:0045271)
- MT-ND4L: part of, ISS

NADH dehydrogenase (ubiquinone) activity (molecular function, GO:0008137)
- MT-ND4L: enables, ISS
- MT-ND5: enables, ISS

Organism: Pseudosoriculus fumidus
